SUM52PE (part 1 of 2)
Homo sapiens, Harmonizome dataset Heiser et al., PNAS, 2011 Cell Line Gene Expression Profiles

Set type: cell line
Association: gene-cell line associations by differential expression of gene across cell lines
Measurement: gene expression by microarray

High expression (1759):
CUZD1 PGK2 HSD17B13 LMTK2 FRMPD1 PEG3 IKZF5 PSTK MAP7D2 FAM24B AKAP9 NHLRC2 GNGT1 FGFR2 SLC25A13 CRISP2 DCLRE1A GLDC SCRN2 TRPV3 OR52A5 ACADSB FGD5 CYP4X1 CASP7
XRCC1 BAIAP2L1 KCNJ12 NPVF POFUT3 BUB3 SYNGR4 FBP2 ARHGEF6 IAPP HJV RHAG SLC41A3 TMTC3 CYP3A7 WASL CXCL13 ZNF224 OR10R2 CRISP3 SLC2A2 NDUFB7 LRRC9 ADRB1 UVRAG
ZNF394 OR13F1 VEGFD MOSPD2 DMPK POU4F3 DAOA AADACL2 BCL3 HTRA4 PTAFR DEFB127 RETNLB PON2 STEAP2 ZSCAN21 CEP290 OR10W1 OR52A1 DNAH11 TRRAP HOXA10 LY6G6E AP2S1 LRCH4
F13B STK39 CRYGN PCDH20 PHKA2 FGF17 CA6 PLB1 ADH4 PLA2G2E ZKSCAN5 ZNF304 GBP7 ZNF233 NPY2R ZNHIT1 L1TD1 CORO2B IRAG2 PRKCG SAG GEMIN8 DNAJB1 UBL4B FFAR1
PIGA NPPC GIPR BMPR1B PILRB PEX1 FCRL2 ZNF226 CMTM5 KAAG1 LHCGR ZNF160 DNMT3L SARDH SULT1C4 SERPINI2 CLPTM1 KRT28 PHEX KRIT1 MBTPS2 SOX17 LRRTM1 GOT1 ANKRD22
SLC12A5 ATP1B2 TNNI3 ASB17 EN2 LGALS14 SYMPK AGXT2 EPHA8 OPA3 ANKRD53 PPP1R13B VWCE ARSF CBLN4 CORIN FABP6 ZNF765 CLEC4A MARCHF10 CLDN12 SYT5 TBX5 SCN1A CSF3R
CLDN14 MYO1A ZNF80 ZNF221 PDE8B TRH IRF2 ZNF230 CKMT2 CYP4B1 MORF4L2 NFIA PDHA1 POU3F4 RBP5 FGF4 ASB4 APOO ATP10A CAND1 NEUROD6 GHRH VWC2 ZNF804B XAGE5
GAL3ST2 SERPINF1 CYP4V2 CLDN19 DUSP13B PTPN3 PRKD2 NMUR1 EVX1 DDO OR4D9 CAV3 AURKC CNBD1 STX11 COPB2 KRTAP15-1 CNFN ACADM PIR NTSR2 ZNF460 PCDHB1 SLC17A1 B3GAT1
ODF4 HMX2 TAC3 ZKSCAN1 PRDX4 ZNF677 HGFAC CACNA1F WFDC1 RTN4RL2 LENG8 CRISP1 SPATA12 NR5A1 ADGRD2 BBX ADORA3 IL10 PLXNB3 NAPA SAXO6 OR5D13 ACOT8 CCIN SLC22A16
NOX1 OR7C1 ZNF227 MAGEB1 NLRP4 ANGPT4 ZNF331 TSC22D3 OR1D4 ITIH4 OXT SCG3 MYH3 DPYSL3 SPHK2 RBMXL2 GIPC1 FGF3 PPP1R13L POU3F3 SPATA3 RDH13 ANP32D CLDN18 OR13A1
IRF2BP1 CITED2 SLC25A27 SP5 EGR4 ACSL3 ADGRB1 SLC35E3 PTCD1 TAAR8 KLF1 PRSS35 UCP3 GPLD1 SFXN2 ZNF543 FGF20 CYP46A1 BTNL9 IGSF11 RPL18 GPR35 ZNF333 PRKACG SPACA4
SYN3 CRYBB3 ACOX2 TNFRSF4 NOX5 SLC26A3 GRIK5 TFF2 FGF23 KCNB1 PI16 HOXA6 CST8 CD244 VMO1 SPATA22 MAGEB10 GLDN PRNT ZNF83 FANCB NPBWR1 NLRP12 OR5M3 ZNF225
GFRAL LAG3 CCDC13 KRTAP6-1 DMRT3 CIB3 CEBPE GABRB2 CHRNA10 LGI2 SLC22A6 ZNF234 CAGE1 SELP PDK3 CPEB4 FRZB TMEM106C CD28 IGHM CAPN5 KCNK12 NARS2 ITIH1 TNK2
SLC14A2 ME3 GADD45G MADCAM1 ELMO2 FTMT LANCL1 GPR88 TBX21 TMEM143 TRIM55 SGPP1 NRAP MUC7 NIBAN3 CD40 TCP10L LYSMD2 PADI3 RBM44 SLC6A19 SLC3A1 NOVA2 ACSBG2 CASP14
NYX KDELR1 SIX2 OR2AT4 GATAD1 PPP5C ZNF366 MMRN2 SLC22A8 SHC3 PRELP EPS8L1 PRDM13 EDARADD JPH4 C7 LINGO4 GUCY1A2 GBP4 RTN2 P2RX3 OR4D5 CYP2W1 ERAS CSDC2
SI FSHR KCNH2 DNAH9 OTX2 PRPS2 IRF4 OR11H6 SLC39A5 CALM1 CYP7A1 GPR6 CPSF4 ZNF180 IGLV3-10 KLKB1 COMP KNDC1 ADD3 SCML1 PARVG RPE65 FBXL22 GRM7 RDH8
RAB6B ASPA ACADS IKZF4 SIGLEC10 OR6T1 UMOD RP1 OR2F1 PDE6C CACNA1S H3-4 PPM1K FAM81B CIDEC ST3GAL5 HRG CLCN1 GPR139 EPN1 GALR3 UTF1 VPS37D CNR2 AVPR1A
COPZ1 DUOXA2 LIG1 BARHL1 TMEM179 NQO1 EPAS1 PREP MEGF8 DLGAP2 ECHDC2 SEM1 NSD3 ACE2 VHLL GLRA2 SEMA4F EYA2 LHX3 ARPC4 LYPD3 ZAN TBX3 ZAP70 HERC1
ANGPTL1 ADAD2 WNT2 HOXD8 CYP19A1 DCC HORMAD2 APOH SPATC1 DUSP6 BET1 SCN11A STXBP5 RBBP7 SLC1A6 APBA1 INSL5 ZNF235 FOXD2 PIWIL1 SLC5A7 GATA1 PRPH2 MAGEE2 LRIT3
TSNAXIP1 CDH9 CDK5R2 HAPLN4 SFRP5 CCDC42 SLC23A1 SPARCL1 TMBIM4 CHRND KCNAB1 ZNF600 OR4C11 TDRD10 OR2L13 KCNG2 QPCTL RAX PLPP5 RAET1E OTX1 OR6B3 ACSL1 MORC1 PPP1R2C
CCR9 YIPF7 BAG4 ALDH3A2 TGM6 GDPD4 FMO9P ANKMY1 WT1 CMTM2 PLEKHA4 SHH NAALADL1 RNF183 ABHD1 ASZ1 PSMA8 PRG4 LHFPL1 MAS1 GP5 SERPINA6 CNOT2 GABRR1 COPS6
XCR1 ZNF415 EDN2 APC2 CYP2E1 ADGRG4 OLIG1 AP4M1 P2RY4 IL16 FAH SLC22A7 SLC25A18 GLCCI1 IL5RA GSX1 RD3 RAPSN BBC3 CALN1 MINDY2 TFAP2E CNOT3 H1-7 NDUFC2
SPACA1 DEFA7P MYT1L VSX1 CD4 TSKU CHST5 ALAS2 SPTBN2 CPO SOX10 APOBEC3H DRC3 CRH GPR171 CPNE9 NLRP13 MTUS1 DAO TAF6 ESPNL MTTP MS4A10 PAK1 SLC22A11
GYS1 NOTCH4 LRRC25 ZSCAN10 DMRTA1 OSBPL2 TRIM69 NEUROG1 OGN FGFBP3 ZNF576 BMX IL4 CATSPER2 TCP11 ST3GAL1 BICRA PITX3 SLFN11 KRTAP19-7 ART5 ATP1A4 GML GDPD5 GALNT8
BLCAP IDI2 PHF21B XKR3 ZCCHC12 SCGB2A1 ETHE1 HYAL1 SNCAIP PZP CCDC24 APOL3 TMC1 SUOX ADAM7 CD19 FGD2 A2M OPN5 ARL11 BCAM KRTDAP ZNF175 OR5A2 GLRA1
GPR150 CBLIF TMIE LMBR1L ANKRD37 RSPH3 SLC4A8 PRL AGR3 PAX4 FBXO6 GZMM AMT CAPN13 GEMIN7 BCAS3 TEX2 DHH OR4F6 BSND GPRC6A ZPBP2 GCM1 DMRT2 ITIH3
HBM SLC25A34 NXPH2 ENPP1 OFCC1 ZNF155 CD36 ACRV1 CYP3A5 SEC14L3 KRTAP19-5 CAMK1G MOGAT3 MYL1 CCNP DEFB125 KLK4 TRAPPC6A MPP2 OR2B11 ATP4A PPARGC1A CTCFL HIPK4 HOXB1
ZP4 OR2Z1 C1QTNF8 TRAK1 GDF7 CLEC14A ACTRT2 SLC4A3 CTDSP2 EML2 FGF22 HLA-DRB1 ADRA1A CHIT1 PRKCQ COL20A1 ESR2 CRHR2 FERD3L SPI1 GOLGA7 ANKIB1 FZD10 PRAM1 OR2L2
PRRG4 NPY6RP POLA1 CDH26 CPXM2 WDR31 ZNF789 LDHAL6A SPATA9 LRRC52 KCNH4 COQ3 USH2A DRD4 SACK1C THRB KCNE5 CCNB2 SPZ1 GPT TLX2 INVS KRT39 BCL2L14 SMARCD2
FAIM2 SYCP1 CA4 PRPH TTR SLC46A2 KIAA0040 ZP2 ITIH2 FGF1 JPH3 POU1F1 WSB2 TAF4 FOLR2 ADH7 DYNC1I1 NOS1 NKG7 CRX POU3F2 KIAA0319 WFDC9 WFIKKN2 SORL1
IFT54 LEMD3 RNF113B GALNT7 HK3 RAB3B P2RX1 BSN TENT5C ADAMDEC1 SALL3 NLRP9 TBPL2 BCL6B GGN ABI3 TSSK3 GPR15 KCTD21 SOX21 IL25 MAMDC4 CAMK2N1 NDUFA2 DLEC1
OR8J3 KRT86 BUD31 CDX4 GJA4 CHPT1 IZUMO1 PLPBP KLK3 PSPN MAEL SOX3 SCGB2A2 PIWIL3 GIMAP1 GPR50 RASAL1 ALG8 MYOD1 ELAVL4 SLC7A9 ALDH1A1 AGL CLCA1 KCNIP1
CPT1A SEMA4A CHAT CST7 TMT1A SLC44A5 NAT2 SLC6A7 HSD17B2 KLF4 TREML1 IGF1 DSG4 CHRNA2 EDN3 PAX2 TMPRSS11D APCS FEZF2 SIGLEC15 CHRM5 PPFIA3 CD40LG RDH16 OR5I1
BCAS4 CYSLTR2 TEKT2 CHL1 TTC21B OMD ARFGEF2 DGAT2 PCSK4 IRX2 DNAI1 SCN9A KRT40 GPR152 FOLR1 ZNF605 OR4S2 WSCD1 PHOX2A TRPM5 LIME1 AMN CAPN9 SLURP1 MARK4
CIDEA SHROOM2 TRPS1 IL22 TAS1R1 ADAM18 CSNK1A1L CFP HCK GATA5 IGFALS C8B TEX13B INSL3 CD38 CACNG5 DNAH3 RSF1 PHYHIP SLC17A2 ZNF761 LCE1F HOXB13 ELOVL5 SLC2A7
OTP BTG4 NELL1 KRTAP10-12 TAL2 RBKS TAMALIN INSM2 LGALS4 FGF8 GALNT9 BCAN RASIP1 LIM2 VEPH1 DACT3 OR1A2 ABCG4 TRIM42 CTSF MYOG DSCAML1 ASPH GNG13 CYFIP2
GOLGB1 SHANK1 DACH1 ERN2 ZNF536 SLC4A1 GRIK3 FAABTP WDTC1 GSTM3 STAB2 OR5L1 CFAP52 PADI4 CA5B SPG11 EGR3 FRY ITGAL CCDC27 PLA1A PPARA HSPA12B PMP2 ACOT9
PURG PNPLA3 SH2D3C GNMT HLA-DRB5 OR8H2 PRM3 CD247 ATP6V1A PROK1 UPB1 SLC30A10 CHST13 DRC5 PPT1 MYADM KIAA0513 MMUT RGS6 COX8C HIPK3 PNOC KCNQ1 ARPC1A GABRR2
YY2 BATF2 ZNF483 IL22RA1 SH3BGRL SERAC1 SCN10A PLAAT5 DDHD2 HS3ST2 OR8S1 OTUD7A TGM7 SLC13A3 OR9Q2 RCSD1 NPHS2 CPE PXMP2 VN1R2 OTC CCDC28A SERINC3 TBC1D2B ARFGAP1
DPEP1 TNR CKM SPTA1 SCOC KCNC2 SULT2B1 SLC6A13 LYPD2 CYP8B1 LNX2 EIF4EBP1 HAND2 GC WNT4 SPATA16 CACNA2D4 DACT2 RIN2 APOL5 SCN4B FBN3 RNASE8 KCNA4 ENPEP
PYGO1 KCNV2 RNF39 HS3ST4 STK4 VSIG4 EPX CBX6 TMEM108 SP7 KLHDC7A ZNF524 TMPRSS9 ADAM30 SNCG TNNT1 DGKA TTC6 ZNF547 PLD4 SDHAF3 SCIN NMUR2 CCDC60 CATSPER3
COLQ VNN3P PENK OR52A4P SP8 MMAB SHOX2 PAPSS2 FATE1 OR51E2 SLC4A9 KLF9 OR4A15 POLG2 IFT172 GHRHR CD3E CCS TAGAP MON2 EPO CACNA1I TBX4 MYO3B SLC28A2
NXF4 FIGLA RSPO1 ZNF548 PIK3CG ECE2 ANXA13 ZIM3 GFRA4 HSPA2 RBM11 DHDH FOXF1 ARFGEF3 CCN6 BPI PDE6D PGLYRP1 OVCH1 LYZL6 ALX3 OR10H4 GRIN2D GPX2 PRR18
CA7 CYP2C9 KNG1 HOXA11 TSC22D4 ERCC1 RNF17 SYN2 PAFAH1B3 CLTRN DTNB HDGFL1 LAMB4 GRM1 HCN1 PROP1 LYG2 DRP2 GIMAP4 SPMAP2 OR2B2 ADH6 HCRTR1 PHOX2B NLRP6
WFDC10A CSMD2 APOB EFCAB6 TBC1D8 GABBR1 DGKB NMNAT3 AQP1 RGS13 IDUA MSX2 SLC6A3 HOXB2 RAB33B RYR2 CDH22 MYOC SCT SEMA3F IQSEC1 TRIM56 CD52 TMEM35A PAH
TNS2 CHRNA9 IL6R SPRED2 ACRBP ADGRF5 SLC13A5 TIGD4 KLRD1 DCST1 ASPN HCFC2 KCNJ9 GPR156 FBXO24 LAMA5 CACNA1A SLFN13 OR6V1 NXNL1 PDE11A TMOD2 MEFV CACNG6 SLC34A1
DBH KRT82 ABCB5 OTOS ACP4 APOBEC1 NKX2-3 TG GGT6 PRICKLE2 PKD2L2 KLHL10 OTOF COX6A2 CLDN15 CHRNA1 VPS13D PLEKHB1 CYP21A2 HLTF BRDT CIITA ITGA10 ZNF575 TMC2
GLYATL1 TULP1 KRTAP13-1 SERPINA5 IFNB1 GBP2 NEUROD4 MYO15A NCR1 NPFFR1 CLGN SNX21 CMTM8 CIMAP1A DOP1A ATP2B3 BEST4 ABCB1 NLRP8 PODN C1QTNF4 BTNL2 GP9 CILP UPK1B
TPCN1 VGLL2 ADGRG5 EBI3 MUC17 GLB1L FBXW12 SAMD7 GIMAP5 LZTS1 GALR1 RNASE6 MAP3K15 NTF3 OIP5 TAS2R7 PPP1R14D GPHA2 SLC10A2 INTS4 OPRM1 CHRNE KRTAP13-2 ATP6AP2 SLC2A12
FOLR3 MYBPC3 FMOD RGS9 NXPH4 PHC3 ITGAE OPRL1 CEACAM1 LSM1 LCT GRIN2C SP6 CCDC17 KRTAP10-9 IL17F KLHL34 CBX5 ADAM10 HOXD1 CRHBP IRGC THRSP SYN1 CR2
HECTD2 SIX5 PRKAA2 PNLDC1 MAFA EPHB4 VDR ZFYVE21 AZU1 KIF2B ALDH5A1 SGIP1 DENND1C GALNT6 PTPRT CNTNAP5 LRIT1 NDUFS1 PC TFG PAK5 WFDC8 DHCR24 MTMR10 GUCY2D
SNTG1 JAKMIP2 IYD ARX SENP8 PPEF2 ERLIN2 NCBP2L CCR7 XIRP1 ZXDC CLCA2 SAT1 ABCC6 MYBPC2 ATP2B2 LRRC2 FOXA2 S100Z NR3C2 OR8D4 CDC42BPA RAD9A FCRLA FCER2
CRYGA GRM5 HBE1 SCG2 PDX1 AQP5 IBSP UPP2 HESX1 ANKRD35 CARD8 CFTR PLS1 TBR1 MED13 TAS2R1 IL11RA PNLIP ALK CPXM1 SST AQP2 CCDC191 CRIP3 DYRK4
RNASE9 RPRML BIRC6 HIGD1B HTR2B KRT36 PGLYRP2 OR10G9 ARHGAP25 ZC3H10 RAP2C CMKLR1 OR1J1 FABP2 KIF17 IL1RAPL1 CRP AQP8 KCNK18 NDRG1 PRF1 GRID2 CLEC3A LYPD5 MMP13
LCE3C ZNF264 KCNK10 ZNF17 GLT6D1 UTS2 ABCA9 TFAP2D RAG2 SIGLEC8 LETMD1 FETUB CD300LB RXRG RAP1GAP ATXN2 SLC25A35 NGFR WNT1 PDE3B GAL3ST3 KISS1 KCNJ5 DRD5 TAS2R9
TMEM132D PPP1R16B DOP1B F2 ITGAM SGK2 KLK6 RASGEF1A ADGRB2 APLN OR51Q1 CHD6 ACY3 FCAR CAPN8 INGX SEMA4G KLRF1 FADS2 RTP2 PCDH8 NLRC4 CCL14 TDRD1 GAS2L3
NAGK ADIPOQ IL18RAP SPEF2 GAD2 TAS2R3 WDFY1 LRBA SCN5A MMEL1 KAZALD1 SMURF1 PDIA5 LRRTM4 STN1 ISLR2 OR7G1 TTYH1 GPBAR1 ZNF474 TMTC1 ZNF707 ADCY8 KCNB2 SCN8A
KLHL17 TMEM190 CCNT1 RFX1 HAS1 CPB1 LIPH SLC5A5 OR4N5 BAZ2A ASIP ZDHHC17 ADGRG7 TBC1D8B MAST1 GYS2 PKD1L3 PRPF40B YWHAB GKN1 ZNF775 OSBP SERPINB10 GPR20 IKBKB
SERPINB12 ASH2L SOST KCNH7 KCNJ4 DLEU7 WFDC3 CHRNA6 TYR MIOX SLAMF6 POLN PLCD3 MTSS1 G6PC1 PRSS23 SLC13A2 FAM24A SCML2 SLCO1A2 PTCH2 NPSR1 SCGB1D4 TCF21 HTR1A
HOXC10 ZBTB32 ETFDH SEPTIN12 USH1C TMPRSS11A SPON1 ART4 ROM1 SOX18 SLC6A6 SLC26A5 CLECL1 TREH PDE1B CD207 RDH5 OR56B1 OR56B4 TNMD TAFA4 STAR ABCG8 SCNN1A ITGA8
IL21R PSD2 ARID1A KCNJ10 DLL1 STRN4 DNTT UGDH CACNA2D2 ILDR1 SLC17A7 CRTAC1 USHBP1 METRN PDE1A FCGR1A PIK3R5 ATG9B SLC6A4 GUCA2A EPHX1 TIE1 DES GARIN4 HEPACAM
CRYBB1 PPP1R1B GLS2 TRBC1 TNNI1 MAPRE3 LRRC3B DRD3 NCAN ETV7 LHX8 TSFM APOA5 ACTL7B CALR3 PAX9 IGSF10 CACNA1D CRYGS GLI1 LRRFIP1 CSTL1 KCNC1 INSRR GPR25
CYTL1 DUSP16 SLC24A5 NUP210 AIRE CATSPERT PHLDB3 C1QL1 MOSPD1 UBE3B CNTN6 MMP21 OR8K1 CTPS2 AMPD1 TROAP IGHE HSPB8 TMEM45B SLC12A3 POLQ NOXO1 NDUFA3 GLYAT CD1A
COL10A1 CAPN7 RIMS4 C1QL2 AP3M2 MYO1F RFX4 ARRB1 INSL6 VENTX NDUFA10 LHX4 FOXE3 TMEM45A ANKS4B HTR6 PRDM14 OR7A10 MIB2 STAU1 CEACAM20 GRIN2A HSPB9 IFNK TMEM144
PLAAT4 FZD4 APOBEC3C TSPAN13 IL17D CDH12 ASB7 SH3BP4 ENTHD1 GLI3 CLEC2A NKX2-8 ITLN2 UBQLN3 NFAM1 ABCA7 F2RL2 RPH3AL SLC25A42 RHOH HOXD4 CYB5R2 MAP9 OR51V1 KCNIP2
ITGA2B ZNF3 SLC6A20 SLC6A18 CADPS JAZF1 RLBP1 TRGV5 FGF14 SLA RASGEF1C FCRL1 STK17B USP48 OR51D1 IL31 PLCB2 NUP107 USH1G OR1C1 OR2G3 ATP5F1B RAB9A SCRN3 SCN7A
KLB TGFBR1 EHD2 KCNAB3 OR10H3 KRTAP6-2 ST6GAL2 EMX2 QSER1 NT5M HDAC11 P2RX4 SLC25A20 ZMAT4 NLRP3 PTPRC BFSP2 TMIGD2 B3GNT6 TACC2 ESM1 LCP2 LYST NECTIN2 GPR62
ST18 LIMS2 OR52W1 MRGPRX2 CDC42EP3 SAMD9 PITX1 BOLL RGS18 CLDN5 PARD6A ZDHHC24 SYTL1 NPY EIF3M TM4SF5 ZCWPW1 DEFA4 ASRGL1 LRRC18 SPATA6 APOL4 PRKAA1 DSPP CLNS1A
TBK1 ARPC1B FBXO17 TKTL1 SEC22A C1QTNF7 RNF170 UCN3 GNRHR STARD8 HRH3 GPR160 LY6G6D TGFB3 VAX2 HTR4 PAQR8 MCEE SCMH1 ST6GALNAC2 FSCN3 ACTL7A BCKDHB LGALS13 LYPD4
SLC11A2 TMPRSS6 TNFSF8 NDFIP1 WNT16 HSPG2 SLC38A5 GLTP OTOP1 NPBWR2 GNB2 SLC41A2 DPEP3 SLAMF8 TMEM79 GOLM1 MLPH TIMD4 CASR ATP1A2 NDRG2 WDR76 ZNRF4 SYCP2 LIPE
TMEM54 TRAM1 CEND1 CXXC5 CREB3L1 CCNO SQOR GCA RHOD

Low expression (2361):
RABGEF1, HCCS, CCNY, CHMP4B, ERH, SBDS, MAN2A1, KLF16, H1-3, SLC35E1, VKORC1L1, PRMT1, PSMC1, SMARCB1, ATF4, FAM32A, FPGS, VPS33B, EPC1, HSPH1, RCC1L, DAPK3, EIF4A3, HSP90AB2P, CDK9,
PTBP1, TYW1, CEBPG, MDH2, LIN37, TBL2, NOL7, TBC1D4, TSG101, EIF4H, LANCL2, NSUN5, PTPN12, ST7, RDH11, PSMC3, MED6, POR, MLLT10, SNRPD1, GTPBP4, CDC123, IMP3, APEX1, CUL4A,
HSP90AA1, CDK7, LAP3, RPP38, SIPA1L1, YWHAG, HMGB3, NECAP2, NRBF2, PFDN4, CIZ1, WASHC2A, RASA1, YJU2, ANKRD27, UBE2M, YWHAH, PSMD12, DDX24, AP2A1, PSMB5, ABI1, FDPS, ACTR3B, BCAP31,
SNX30, ADCK2, HNRNPC, PPP2R1A, TMEM14C, KRABD5, NSDHL, SLC3A2, WASHC2C, RAP2A, GBA1, HAS3, BCL7B, HGS, MRPS17, ARHGDIA, DDX56, SIRT7, DECR1, PRR12, UFD1, MRPL14, GLA, DPM2, RTL8C,
CFDP1, SDHC, TOP3B, PAK1IP1, RAB11B, GNPDA2, CARS1, TIMM50, PIGW, SPAG11B, PRAMEF6, CUL2, ZMPSTE24, RASAL2, TMEM147, LIMK1, ACTR8, NUDT19, GPRASP2, ATF5, BAZ1B, AP4S1, GTF2IRD1, CSTF1, YTHDC1,
PSMA2, VRK1, RPL13A, RAD17, GARS1, BMP2KL, PTGES2, HSP90AB1, PISD, OR2M3, CSNK1G2, EIF3CL, TUFM, MEX3D, WDR36, KRTAP5-2, RFPL1, NLN, KHDRBS1, PSMA3, ALG5, DNAH6, PCYT2, POLR3D, GTF2A1,
HPS1, USE1, ATXN2L, ACTG1, FBL, EWSR1, CDC34, CCT6A, NDUFA13, PALS1, BCL2L12, KRTAP19-6, IGLC1, STATH, YME1L1, DHX9, RRN3, TBCA, DIS3, OTUD6B, CBFA2T2, GPATCH1, MRPS33, CLN3, PITPNC1,
SLC4A2, VTI1B, IFT38, ABHD3, APEX2, TTC5, MRPL32, PIK3R2, TUBA3E, ZNF558, CHCHD2, RGS21, IGLV2-23, DAP3, SNX6, BTF3, RBM26, TRIAP1, ALG1, LSM14A, VTI1A, POM121, HSPB1, BTBD6, TAC4,
BAIAP2, ADSS2, NFKBIB, WAC, TOB2, CPOX, MRPL17, AP3B1, RPS11, ABCF2, ARHGAP21, IL17RA, PSTPIP2, FAHD1, IGLV9-49, CHRNB2, HIBCH, PRRG1, THOC5, SFTPD, GTF2I, TXNL4A, ZNF317, RNF126, NOSIP,
IQCC, KRTAP20-2, TOR1AIP1, PFDN2, DKC1, RPL36AL, RHOQ, GTF2B, MSH3, GTPBP6, IGLV1-47, PIGH, PPP2R3C, TIMM8A, MAP2K2, OR1E2, DTX2, NUDT5, CKS1B, LARP7, ZNF56P, GTF2IRD2, SDAD1, PSMB3, RIOK2,
SNW1, TXNL1, HSPA14, LHFPL2, ATP5PD, STYXL1, PDIA4, AK1, PAIP1, CIAPIN1, DRG1, PGPEP1, DCK, RPL36, FUNDC1, RBMX, SNRPB2, UBQLN4, THEM4, SLC25A25, EHBP1L1, USP7, UPF2, ACTB, UBE2I,
FAM86B1, PDCL3, H2AZ1, PAICS, ZFYVE26, VPS4B, EPS15L1, OR5AK2, SET, HSPA8, TRUB1, HMGB1, MRPS16, ENTR1, MLLT1, TMLHE, PSMC6, RBM42, BOLA2, ZNF273, GTF3C6, NME2P1, ZZZ3, LCE2C, MCTS1,
CSTF2, ATP6V1D, MPDU1, CHAC1, RTL8A, FBXL3, RANBP1, SUMO2, KRTCAP2, GFOD2, KHSRP, MIDN, MTHFD2L, SUGT1, MRPL35, UBE3C, PRKX, TNPO1, TGIF2LY, ZNF85, USP12, BUD23, OR51E1, RBM25, CDC16,
SEC14L1, CACYBP, PUS1, AGPAT5, PES1, IFITM2, TSSC4, NOL11, STAM, RNPS1, GATAD2A, EIF2S1, EXOSC5, ZNF785, DGKZ, CLTA, SRP72, SH3GL1, PRPF18, COMMD10, PAXIP1, UTP18, KIAA0586, SNX12, ELP4,
MRPS12, ZNF473, GTF2F2, RHOXF2B, ZBTB47, KIF2A, WBP4, E2F3, BAZ1A, BLTP2, KGD4, IFITM3, CDK5, YTHDC2, P2RY11, SMNDC1, RPUSD1, BRCC3, KCTD5, GNB4, PDPK1, CLCN7, TLE1, STX4, PARD6G,
NDUFAB1, DUSP8, SSBP1, UQCRFS1, NIBAN2, MRPL1, UBA52, RHEB, DNAJC9, UTP15, NUP85, TAGLN2, TREML4, RALBP1, AFMID, P4HB, RFC2, NUP188, BYSL, JPT1, UTP14A, GDI2, POLRMT, ACAA2, RBM34,
EARS2, SAFB, GPATCH4, EIF4E, HNRNPA2B1, NME1, FAM106A, CRAMP1, MRPL46, ANXA7, RAB8A, FASTKD4, CCDC59, SMN1, PIGK, PKNOX1, LYPLA2, EID2, STIM2, DCLRE1C, MCOLN1, NONO, DNAJA1, RAB31, TPM3,
PRIM2, CLEC16A, ANP32CP, ZNRF3, ZNF79, BCR, UFM1, ADORA2A, TSLIG1, IGLV7-43, MKRN1, SNX8, ESCO1, PDCD2L, ITGB1, COMMD6, IWS1, LIN52, TXNDC9, GTF2H1, PPIA, YARS2, FCF1, MRPL45, R3HCC1
